GO term: L-cysteine transmembrane transport
Species: Macaca mulatta
Database: Gene Ontology annotations
Description: The directed movement of L-cysteine across a membrane.
Identifier: GO:1903712
Parent terms: is a L-cysteine transport; is a L-alpha-amino acid transmembrane transport
Aspect: biological process
Evidence codes: IBA biological aspect of ancestor; IEA electronic annotation

Genes annotated directly (2):
- SLC1A1 (solute carrier family 1 member 1): involved in, IEA
- MFSD12 (major facilitator superfamily domain containing 12): involved in, IEA; IBA
